Organism: Homo sapiens
Source: Harmonizome dataset GeneRIF Biological Term Annotations
Set type: biological term
Association: gene-biological term associations from literature-supported statements describing functions of genes
Measurement: association by literature curation

Genes (10):
- ABCC1 (ATP binding cassette subfamily C member 1 (ABCC1 blood group))
- CRP (C-reactive protein)
- IFNG (interferon gamma)
- IL10 (interleukin 10)
- IL12B (interleukin 12B)
- MTOR (mechanistic target of rapamycin kinase)
- SOCS3 (suppressor of cytokine signaling 3)
- TGFB1 (transforming growth factor beta 1)
- TNFAIP3 (TNF alpha induced protein 3)
- TOP1 (DNA topoisomerase I)

Set: donovani
